Basophil 12 Paul Et Al. 2015
Homo sapiens, Enrichr library MAGNET 2023

Set type: genes differentially expressed in disease samples or models against controls
Resource: https://magnet-winterlab.herokuapp.com/

Genes (50):
- BAIAP2 (BAR/IMD domain containing adaptor protein 2)
- BRI3BP (BRI3 binding protein)
- CLK2 (CDC like kinase 2)
- CMA1 (chymase 1)
- CPNE2 (copine 2)
- CSF2RB (colony stimulating factor 2 receptor subunit beta)
- CUX1 (cut like homeobox 1)
- CXCR4 (C-X-C motif chemokine receptor 4)
- E2F8 (E2F transcription factor 8)
- ECM1 (extracellular matrix protein 1)
- FBXO4 (F-box protein 4)
- FGF3 (fibroblast growth factor 3)
- FUT7 (fucosyltransferase 7)
- GSTO1 (glutathione S-transferase omega 1)
- IER3 (immediate early response 3)
- KCTD1 (potassium channel tetramerization domain containing 1)
- KLHL22 (kelch like family member 22)
- LGALS9 (galectin 9)
- MCF2L (MCF.2 cell line derived transforming sequence like)
- MYCT1 (MYC target 1)
- NTNG2 (netrin G2)
- OTUD7B (OTU deubiquitinase 7B)
- P2RX1 (purinergic receptor P2X 1)
- PADI4 (peptidyl arginine deiminase 4)
- PARVB (parvin beta)
- PBX4 (PBX homeobox 4)
- PHLDB3 (pleckstrin homology like domain family B member 3)
- PLEKHG3 (pleckstrin homology and RhoGEF domain containing G3)
- PPFIBP1 (PPFIB scaffold protein 1)
- PPM1H (protein phosphatase, Mg2+/Mn2+ dependent 1H)
- PRRC2B (proline rich coiled-coil 2B)
- RUNX1 (RUNX family transcription factor 1)
- S1PR2 (sphingosine-1-phosphate receptor 2)
- SEC22C (SEC22 homolog C, vesicle trafficking protein)
- SECISBP2 (SECIS binding protein 2)
- SLC25A1 (solute carrier family 25 member 1)
- SLCO4A1 (solute carrier organic anion transporter family member 4A1)
- SMARCC2 (SWI/SNF related BAF chromatin remodeling complex subunit C2)
- SNRNP200 (small nuclear ribonucleoprotein U5 subunit 200)
- SOAT2 (sterol O-acyltransferase 2)
- ST14 (ST14 transmembrane serine protease matriptase)
- TPSB2 (tryptase beta 2)
- TRIM28 (tripartite motif containing 28)
- TSPAN2 (tetraspanin 2)
- VGLL4 (vestigial like family member 4)
- WSB1 (WD repeat and SOCS box containing 1)
- YPEL3 (yippee like 3)
- YWHAQ (tyrosine 3-monooxygenase/tryptophan 5-monooxygenase activation protein theta)
- ZDHHC9 (zDHHC palmitoyltransferase 9)
- ZSWIM4 (zinc finger SWIM-type containing 4)
